Organism: Mus musculus
Source: CellMarker 2.0
Tissue: Bone marrow
Condition: normal

Marker genes (1):
- Tcf7 (transcription factor 7, T cell specific): reported as TCF-1; experiment (PMID 33123174)

Cell type: CD8+ T Progenitor cell, Bone marrow
Papers: Helpless Priming Sends CD8+ T Cells on the Road to Exhaustion. Frontiers in immunology 2020 (PMID 33123174)
